Organism: Rattus norvegicus
Source: Rat Genome Database disease ontology annotations
Evidence codes: ISO sequence orthology

Genes annotated directly (1):
- Alk (ALK receptor tyrosine kinase): ISO from ClinVar PMID:16199547 | susceptibility, ISO from OMIM

Disease: Neuroblastoma 3
Identifier: DOID:9009095
Synonyms: ALK-RELATED CONDITION; NBLST3
Parent terms: is a neuroblastoma
